Compounds and their targets, Probes & Drugs
Organism: Homo sapiens
Each line gives the genes, then the name.

ALPG (biochemical pActivity 4.68); IAP (cellular pActivity 4.56); ALPL (cellular pActivity 4.46) -> ML260
ALPG (biochemical pActivity 4.87); L3MBTL1 (biochemical pActivity 5.05); TDP1 (biochemical pActivity 4.45) -> ML085 Analog
ALPG (biochemical pActivity 5.07); TGR (biochemical pActivity 4.3) -> ML085 Analog
ALPG (biochemical pActivity 5.23); ALPL (biochemical pActivity 6.3) -> ML038
ALPG (biochemical pActivity 5.6); ALPL (biochemical pActivity 4.2); PLAA (biochemical pActivity 5.74) -> ML095
ALPG (biochemical pActivity 5.81); ALPL (biochemical pActivity 5.17) -> PD233870
ALPHA-LP (binding agent; covalent) -> PD193360
ALPHA-LP (binding agent; covalent) -> PD193362
ALPHA-LP (inhibitor; covalent) -> PD193335
ALPHA-LP (inhibitor; covalent) -> PD193355
ALPHA-LP (inhibitor; covalent) -> PD193358
ALPHA-LP (inhibitor; covalent) -> PD193460
ALPHA-LP (inhibitor; covalent) -> PD194139
ALPHA-LP (inhibitor; covalent) -> PD194146
ALPHA-MAN-IIA (inhibitor; covalent) -> PD194158
ALPHA-MAN-IIA (inhibitor; covalent) -> PD195030
ALPHA-MAN-IIA (inhibitor; covalent) -> PD195412
ALPK1 (biochemical pActivity 7.02) -> PD195776
ALPK1 (biochemical pActivity 7.24) -> PD211009
ALPK1 (biochemical pActivity 8.4) -> PD206778
ALPK1 (inhibitor; biochemical pActivity 8.82) -> DF-003
ALPL (antagonist); SLC16A1 (antagonist) -> Mersalyl
ALPL (biochemical pActivity 4.42); IAP (biochemical pActivity 5.23) -> PD242600
ALPL (biochemical pActivity 4.66); ALPG (biochemical pActivity 4.91) -> WAY-320951
ALPL (biochemical pActivity 5.07); ALPG (biochemical pActivity 5.8) -> PD229996
ALPL (biochemical pActivity 5.1) -> ML088 Analog
ALPL (biochemical pActivity 5.2); IAP (biochemical pActivity 6.37); CA2 (biochemical pActivity 6.26) -> PD242650
ALPL (biochemical pActivity 5.21; cellular pActivity 5.73); GAA (biochemical pActivity 4.95); ALDH1A1 (biochemical pActivity 4.4) -> PD242697
ALPL (biochemical pActivity 5.42) -> ML088 Analog
ALPL (biochemical pActivity 5.48); CA9 (biochemical pActivity 4.35) -> PD228260
ALPL (biochemical pActivity 5.78; cellular pActivity 5.78) -> PD242633
ALPL (biochemical pActivity 5.81; cellular pActivity 5.81) -> PD242688
ALPL (biochemical pActivity 5.83; cellular pActivity 5.83) -> PD242691
ALPL (biochemical pActivity 5.89; cellular pActivity 5.89) -> PD242693
ALPL (biochemical pActivity 5.95; cellular pActivity 5.95) -> PD242664
ALPL (biochemical pActivity 5.97; cellular pActivity 5.97) -> PD242646
ALPL (biochemical pActivity 6.16; cellular pActivity 6.16) -> PD242588
ALPL (biochemical pActivity 6.19; cellular pActivity 6.19) -> PD242689
ALPL (biochemical pActivity 6.27; cellular pActivity 6.27) -> PD242663
ALPL (biochemical pActivity 6.29; cellular pActivity 6.29) -> PD242676
